Organism: Xenopus laevis
Source: Gene Ontology annotations
Aspect: molecular function
Evidence codes: IPI physical interaction

Genes annotated directly (1):
- insr.L (insulin receptor L homeolog): enables, IPI with UniProtKB:P29353 PMID:7559478; IPI with UniProtKB:P35568 PMID:7559478

GO term: PTB domain binding
Binding to a phosphotyrosine-binding (PTB) Binding to a phosphotyrosine-bindin domain.
Identifier: GO:0051425
Synonyms: phosphotyrosine-interacting domain binding
Parent terms: is a protein domain specific binding
